pericyte cell differentiation
Rattus norvegicus, Gene Ontology annotations

The process in which a relatively unspecialized cell acquires the specialized features of a pericyte cell.

Identifier: GO:1904238
Parent terms: is a cell differentiation
Child terms with annotated genes: mesangial cell differentiation (7)
Aspect: biological process
Evidence codes: IEA electronic annotation; ISO sequence orthology

Genes annotated directly (4):
- Abcg2 (ATP binding cassette subfamily G member 2): acts upstream of or within, ISO
- Epha2 (Eph receptor A2): acts upstream of or within, ISO
- Spi1 (Spi-1 proto-oncogene): involved in, IEA; ISO
- Tgfb2 (transforming growth factor, beta 2): involved in, ISO

Further genes annotated to more specific terms (7):
Acta2 Foxc2 Gpr4 Osr1 Cd34 Pdgfb Notch1
